Organism: Mus musculus
Source: CellMarker 2.0
Tissue: Skeletal muscle
Condition: normal

Marker genes (3):
- Tnmd (tenomodulin): experiment (PMID 31160550, 31809738)
- Mkx (mohawk homeobox): experiment (PMID 31809738)
- Scx (scleraxis scleraxis bHLH transcription factor): experiment (PMID 31809738)

Cell type: Tendon cell, Skeletal muscle
Cell Ontology: CL:0000388
Papers: Dissecting cell diversity and connectivity in skeletal muscle for myogenesis. Cell death & disease 2019 (PMID 31160550) | Hic1 Defines Quiescent Mesenchymal Progenitor Subpopulations with Distinct Functions and Fates in Skeletal Muscle Regeneration. Cell stem cell 2019 (PMID 31809738)
